MSpapap
Caenorhabditis elegans, WormBase anatomy annotations

embryonic cell

Identifier: WBbt:0005968
Parent terms: is a embryonic cell

Genes expressed here (7):
- med-1 (GATA-type domain-containing protein): WBPaper00004636
- hlh-2 (Helix-loop-helix protein hlh-2): WBPaper00002826
- egl-18 (Putative transcription factor egl-18): WBPaper00004833
- elt-6 (Transcription factor elt-6): WBPaper00040986; WBPaper00004833
- pha-4 (Defective pharyngeal development protein 4): WBPaper00031983
- tbx-8 (T-box transcription factor tbx-8): uncertain, WBPaper00006477
- tbx-9 (T-box transcription factor tbx-9): uncertain, WBPaper00006477

Genes expressed here: WBPaper00040986 (26):
nfyb-1 dpl-1 dmd-4 cnd-1 sup-37 die-1 mep-1 nhr-49 sma-9 ceh-41 ceh-21 saeg-2 lin-26 eef-1A.1 ceh-36 swsn-7 glp-1 egl-27 sdz-38 zip-8 myrf-2 lsy-27 dhhc-10 ceh-16 C25D7.10
cdc-5L
